Gene list: mature ovarian follicle
Species: Homo sapiens
Database: Harmonizome dataset TISSUES Text-mining Tissue Protein Expression Evidence Scores
Description: A liquid-filled cavity in a mammalian ovary containing a mature egg before ovulation. (BRENDA Tissue and Enzyme Source Ontology, BTO_0000389)
Set type: tissue
Association: protein-tissue associations from automated text-mining of biomedical literature
Measurement: association by text-mining

Genes (1084):
AMH, FSHR, GNRH1, HSD3B1, GDF9, PGF, BMP15, STAR, IGF1, LHCGR, INHA, CYP19A1, FOXL2, CBARP, PRL, FST, PGR, EREG, INS, HAS2, NR5A1, AREG, IGFBP2, TNFAIP6, AKR1C1,
CYP11A1, AMHR2, ESR2, ZP3, ESR1, CCND2, GJA1, TGFB1, PTGS2, IGFBP3, CASP3, PTGFR, FDX1, CHRFAM7A, IGFBP5, PLG, CYP17A1, KITLG, ADCY2, BMPR2, OXTR, ZP4, AMFR, BMP6, PCNA,
IGFBP1, AR, FGF2, NR5A2, IGFBP4, BAX, LEP, HSD17B6, ADAMTS1, TNF, BMPR1B, PAPPA, INSL3, GATA4, SMAD2, ZP2, ZP1, VEGFA, IFI30, OXT, HSD17B1, GPR3, FASLG, TIMP1, FGF1,
HSD17B1P1, BTC, PRLR, OTP, GREM1, IL1B, POMC, PTGER2, IGF2, AKT1, NLRP5, GNRHR, DNTT, CSH1, CSH2, EDN1, CYP2B6, CCNB1, INHBA, MAPK3, PGRMC1, H1-8, GH1, PDE3A, AMBP,
ACVR1B, OOSP1, GHR, PLAT, LEPR, RHCG, AHR, PAEP, FLT1, ALB, DAZL, BMP4, VCAN, SCARB1, ZFPM2, EDN2, ADCYAP1, PRSS23, ACVR2A, NR0B1, RNASEH2A, TF, DLEC1, SHBG, FN1,
TGFB2, AKR1C3, IGF2R, SMAD4, PTGES, SOD2, CYP51A1, MIXL1, SMAD5, ECE1, TIMP2, PRKAR2B, NOBOX, SPAM1, GATA6, TSPO, ZAR1, SCP2, PLA2G1B, TP53, SMAD3, HSD11B1, FSHB, LDLR, CREB1,
SRY, INHBB, BMP7, FOXB1, MMP2, SOX9, ATIC, ANGPT1, VIP, FOXP2, GJA4, CYTL1, WT1, CALB2, ANGPT2, FAM110C, PTGS1, NR4A1, EGFR, TRPC3, BMPR1A, IGF1R, FIGLA, ANXA5, POU5F1B,
MVK, DMRT1, EDNRA, NOS3, FOXO1, STC1, ADIPOR2, ZNF474, SEM1, GNRH2, TGFBR1, POU5F1, NPPC, SFRP4, HSD3B2, CALM2, PFKP, TIMP3, RPL19, CALM3, CALM1, ADIPOR1, ACTB, CAT, ACTG1,
INSR, SLC2A1, FGF7, USF2, FGA, MCM8, TNFRSF1A, GAPDH, KDR, G6PD, ODC1, ACVR1, CTNNB1, SERBP1, CDK4, IFNG, ACP3, CREBRF, NGF, FOS, GHRL, BMP2, IL1A, CASP8, LRP5,
PPP4R4, PSG8, HSD11B2, PPARG, PTGER4, TGFBR2, FGF10, H3-7, ADAMTS2, H3-3B, H3-3A, FBN3, PTEN, MMP1, GPR149, ITIH4, SMAD1, MMP9, RXFP2, CCL2, PHGDH, ZNF461, PHB1, CEBPB, PLAU,
MDK, PER2, COL4A1, XIAP, FOXO3, GPR83, SMAD6, DRAM2, BCL2, NID1, LRP8, SLCO2A1, SLC39A9, ITGA6, HTRA1, DGAT2L6, SNRPF, A1BG, CDK1, TRIM61, GHRH, MMP19, CYP1B1, SLC2A4, SRD5A1,
NANOG, JUN, BTG4, CTSL, GPR12, PTGDS, IL6, GPX1, SOHLH2, FZD4, CD44, AFP, MMP14, TRPC6, SERPINE2, VWF, CREM, HAPLN1, BCL2L1, CD99, HTRA2, HMGCR, PCSK6, DECR1, HSPA4,
WASF3, SULT2A1, USF1, CFLAR, ADAM17, NR3C1, HSD3B7, MTOR, MKI67, ALPG, RXFP1, ALPL, ALPP, CYP1A1, ISG15, RB1, TGFB3, PTGER3, TOX2, GPX4, ACVR1C, SNURF, GABRE, CBR1, FIBP,
RARRES2, FGF9, GPX5, OVGP1, SMAD7, NPPA, STAT3, MAPK1, CCNE1, UBXN8, SLC39A13, LGALS1, CASP9, WEE2, RGS2, ZNF33B, KISS1R, ID4, HIF1A, NCOA7, FANCL, ID1, SPRY2, EGR1, KLHL8,
PTGFRN, CNOT11, RLN2, SPRY3, CDH1, PDE4D, HBA2, CCN2, MAP2K1, IGFBP6, FGFR2, ACVR2B, TIMP4, REN, S100A6, F8, BCAN, ADAMTS16, ZNF14, MRPS2, PPARA, BEX3, HSPE1, TUBA1A, VWC2,
NPC1, PIK3R1, HRAS, CDK2, CRTC2, EDNRB, PLK2, CMKLR1, CDKN1B, SLC30A9, ATP5ME, PLA2G4A, ID3, FDXR, COMT, RSPO1, GNB2, RPS6, VLDLR, MMP25, EIF4ENIF1, DIP2B, SLC39A12, ALCAM, ITGB5,
OLR1, BRCA1, HPGD, ZNF202, SLC30A6, SCAMP4, FGD3, ERMP1, ACE, OSBPL6, GCLM, HSD17B7, TLK2, BDNF, HOXA7, GSTA1, HSPA4L, UQCRC1, SOX2, SULT1E1, CDH2, BAMBI, ACD, CARTPT, PPP1R12A,
PROK1, PTTG3P, ZFP57, IFNA1, AVP, PGRMC2, APOA1, CASP2, GCLC, RUNX1, ACTA1, PRKG2, TLR4, MRPL41, SDAD1, ANG, PGC, MSMO1, NPM2, TFPI2, LDHA, NFIB, LHX8, MLKL, SERPINA6,
AKR1C4, DHCR24, MARCKS, NPS, IHH, IRS1, HBA1, CRH, TNFRSF1B, TNFSF12, CAMK1D, JAK2, CXCL8, NKX2-4, STAT5B, JAG1, SDC4, GNAS, PDGFRB, GHRHR, SPRY4, ADAMTS3, DNAH8, PTGER1, PDE4A,
GUCY1B1, APOE, NID2, MAPK14, CD36, NOG, TRH, ZSCAN12, EXOSC8, PAM, KISS1, MGAM, ITGB1, ITPKA, LIPE, ZGLP1, MSH6, DLL4, SNRPN, IVNS1ABP, RNF4, LHB, LAPTM4A, SOHLH1, ANKRD22,
PDGFD, FGF8, CDH5, FABP6, IGSF1, FGF4, PIDD1, FURIN, TIE1, THBS1, SPRY1, HAT1, EDN3, ADM, NYNRIN, TAC1, TERT, DSPP, PDYN, NUP54, VASH1, PRKACA, CARD17P, LHX9, DNASE1,
ORC5, TGFBR3, DNMT1, NR6A1, NTF4, COIL, TEX101, IL1R1, LARGE1, MED18, MAP2K2, CLUH, FUT4, BCL2L11, HMGCS1, IFNW1, BAD, THRA, SMAD9, TGFB1I1, TRIB2, ACR, SCARB2, NOTCH1, MYC,
NRIP1, ASZ1, FCGR1A, ANGPT4, YBX2, DDX46, PHF20, HSPG2, SREBF2, BTG2, TTF1, DICER1, PDILT, FANCF, HYAL1, NPFFR1, NPY, ADAMTS19, POR, HSP90AB1, CTSD, GPER1, TSHR, SLC2A8, PRKAG1,
CPEB1, ARFGAP3, PCSK5, FSTL3, HPX, NOTCH2NLA, PARP1, SQLE, SUGT1, NOTCH2, RLN1, ISM2, NUMA1, KNL1, AGT, CALR3, TRIM40, ISG20, MET, VNN2, BRD9, SPRR2D, ACSL3, SPSB4, PAQR8,
BRI3BP, SKI, FMR1, NCAM1, RETN, RABGAP1, GMEB1, GSTA3, YY1, PREP, VCL, CHRM1, SERPINA10, ECE2, LTBP3, LTBP2, CPM, LTBP1, PACSIN3, NCOR2, CIAO1, NCOA3, S100A11, RPL15, PRKCI,
HTRA3, STARD6, TSPYL5, IL17RD, CRHBP, SH3GL2, OCA2, CBY1, LAP3, MMP26, SYNM, MYO18A, CYB5A, CHRD, PAQR5, MIDN, KHDC3L, NR1H2, TSPYL4, TP53I3, CUX1, H2AC14, H2AC7, H2AC12, H2AJ,
MACROH2A2, H2AC17, H2AB1, H2AZ2, H2AB2, ANPEP, H2AC11, SSR1, H2AC8, H2AC4, ALDOA, ADAM2, AURKA, LGR4, BHLHE40, MACROH2A1, COLEC12, SOX30, FPR1, TRIM24, CCRL2, HSD17B13, PAQR7, TUFM, MCM3,
CTSH, PDE8A, FGF18, EFNB3, RNPS1, KDM1B, ROBO4, GPR135, PARM1, DAZAP1, ZNF44, PLA2G12A, SFPQ, H6PD, ADCY3, UMODL1, MAPKAPK3, EPHB1, DENND1A, NTS, TLN2, CMKLR2, LARGE2, NAA10, SMO,
EPHA8, BSX, VEGFC, ZHX2, LTBP4, WNT2B, GLRX, PCP4, LPAR2, PVALB, SSR2, PKNOX2, HLA-G, VNN1, ADCY10, LTA4H, COASY, RGS11, AKR7A3, RAB3D, PTGES2, INTU, HCN3, H1-3, JUND,
ADCY6, TBC1D1, CALB1, TGIF2LX, LPAR4, BUB3, DLX6, RGS16, SMARCA5, LBX2, CA4, EFNB1, SLCO2B1, SYP, KAT6B, TXN2, ARG2, HSPH1, RXRB, TKT, TRO, CALCB, SLC39A10, BTG3, NAXE,
OGDH, EPHA5, PPM1K, MAP1LC3A, DPF1, ROBO3, CSTF2T, PTCH2, CBX4, SLC30A7, SIM2, GMFG, PEX19, SLC39A7, PRDX3, PSMC3IP, KRT15, FOSL1, HYAL4, CATSPER1, SIM1, CNR2, CDV3, MEGF10, DNMT3A,
EPHA3, DND1, TPST2, APLNR, RPS6KA2, EDC3, GNS, ACHE, CHAT, TGIF1, CERS4, PRKAB1, ALDH9A1, CCK, PRKAA2, PLA2G6, APLP2, NSDHL, ADSS2, IVD, FKTN, RBBP7, GZMB, GFPT1, EPHA7,
URB2, SEMA6D, COX5A, PMVK, PARN, STK17B, EIF3F, MRI1, ZBTB35, FRRS1L, ADM2, OLFM1, RTP4, ADH1A, IZUMO1, TTC34, TH, RASSF2, SMUG1, IGF2BP3, CNTROB, SOX15, SLC2A14, LNPEP, THOP1,
TNC, DUSP16, MIR184, PDE6C, AKAP8, S100A10, GPX3, AVEN, FXR1, ROBO1, PIGM, NDUFA13, MMP24, CA14, GAL, EFNA5, NGLY1, HGFAC, PHB2, FBN1, SF3A1, HAS3, ATP5F1A, PAX6, RAB3IL1,
GRM7, CSK, SLC36A2, PTBP1, ALDH1A2, CD300A, LIPA, KIF20A, SF1, ROBO2, MMD, PRKAG3, TNIK, ADRB2, UCN3, GRB14, SIVA1, B4GALNT2, LMNB1, TNFSF13, H2AZ1, FOXL1, HRH3, PPFIA3, GAD2,
CLDN5, MGAT1, FGF14, PRKAA1, FOXD3, IRS4, RNGTT, HCN2, ATF2, PSMC6, ZFHX4, DPPA3, SYDE1, PDCD1, ACSM2A, SLC39A6, SLC30A2, U2AF2, PRKCE, ANGPTL1, ACADL, LUZP6, ERV3-1, APLN, SLC30A5,
DGKZ, NMI, ZAN, HCN1, DLX5, CDK6, PLBD2, SIRT5, IGF2BP2, PRDX2, CCDC27, TRIB1, ITGA8, SIRT7, CRIPTO, RAPH1, OTOA, RPS6KB1, RXRG, CTSV, TECTA, PIK3C2A, SEMA3A, TXNRD2, RPL9,
GPR78, LPAR1, FLT4, PLCZ1, MDM2, OAS1, SIRT4, HDLBP, NNT, HMGA1, OR1E1, TRPM7, CCNE2, HYAL2, TAGLN2, PFKL, APAF1, XYLT2, ECHS1, AGTR1, SFRP2, ETS2, HSD17B3, UPP2, CPA2,
TMEM245, IL1R2, PTGES3, ARAP2, TRIM28, BARD1, CPE, PBX2, PNPLA2, CA13, GLI1, FGFR4, PPFIA1, RUNX2, HSPD1, TNFAIP2, GADD45B, EPSTI1, EN1, NR4A3, ALDH1A3, ZFR, MMP28, MAN1A1, RPTOR,
DACH2, G3BP2, STS, SLC7A6, BMP5, PLPP6, NPR3, GDF10, OPRL1, ADAMTS4, CTNNA3, FRZB, SLC39A14, STAB2, AZIN1, TAP1, FAAH, FERMT2, CCNB1IP1, SCD5, DGKA, ARNT2, SNAP23, L1CAM, NLRP14,
SLC25A1, PFKM, STAT5A, SLC19A1, UCN, TFAM, VEGFB, ZBTB32, AGTR2, NR1H3, ALK, RARB, PITX2, GSN, SEMA6A, MTNR1A, SCRN1, PTTG1, ERAP1, NFIA, GFPT2, SUMF1, GJA5, FGF17, GDF3,
MRPL12, MT-ATP8, YWHAH, RBMXL2, DHH, P2RY2, TNFSF10, MTNR1B, OPRM1, SIRT6, MIR10A, SLC39A8, IMMP2L, PTPN4, GGN, PIK3CG, AURKC, FUT5, ITPR2, UTP20, PUM1, SLC6A4, HAS1, NTN1, IRX6,
C3, PDHA1, TUBB2B, KLK7, NEK8, AKR1C2, NCOA1, SGK1, CNTN5, LRPAP1, RPIA, IRS2, SLC30A4, PNMT, SPARC, PTP4A1, NFE2L1, ADCY4, ATF7IP, GHSR, C11orf58, AKAP12, BCKDHB, CITED4, CCL7,
DRD2, ELK3, AP1M2, FZD9, BID, HSP90AA1, ADAMTS9, MIR93, RBBP4
